Organism: Homo sapiens
Source: GenCC gene-disease validity submissions

Genes (1):
- ACOX1: strong (autosomal recessive, Ambry Genetics); definitive (autosomal recessive, ClinGen) PMID:8040306 PMID:8798738; strong (autosomal recessive, Labcorp Genetics (formerly Invitae)) PMID:8040306 PMID:8798738; supportive (autosomal recessive, Orphanet) PMID:22508517; 3 more

Disease: peroxisomal acyl-CoA oxidase deficiency
Identifier: MONDO:0009919
